Lathosterolosis
Homo sapiens, Rat Genome Database disease ontology annotations

Identifier: DOID:9001858
Synonyms: 3-beta-hydroxysteroid-delta(5)-desaturase deficiency; Deficiency of 3-beta-hydroxysteroid-delta(5)-desaturase; SC5D deficiency; SC5D-RELATED CONDITION; Sterol C5-Desaturase Deficiency
Parent terms: is a steroid inherited metabolic disorder
Evidence codes: EXP inferred from experiment; IAGP association of genotype and phenotype

Genes annotated directly (2):
- SC5D (sterol-C5-desaturase): EXP from CTD PMID:12189593; IAGP from ClinVar; IAGP from OMIM; 3 more
- C5 (complement C5): IAGP from ClinVar PMID:19414197
